# Duodenal epithelial cell, Esophagus

Organism: Homo sapiens
Source: CellMarker 2.0
Tissue: Esophagus
Condition: normal

Marker genes (1):
- PIGR (polymeric immunoglobulin receptor): experiment (PMID 34389613)

Papers: Clonally expanded, GPR15-expressing pathogenic effector T H 6 cell are associated with eosinophilic esophagitis. Science immunology 2021 (PMID 34389613)
